Factor: RFX1 (regulatory factor X1) (part 2 of 4)
Species: Homo sapiens
Database: GTRD 20.06
Method: at least one ChIP-seq meta-cluster of the factor in the promoter, -1000 to +100 bp from the transcription start site

Bound genes, continued:
EIF4G2, EIF4G3, EIF4H, EIF5, EIF5A, EIF5A2, EIF5B, EIF6, EIPR1, ELAC1, ELAC2, ELAPOR1, ELAVL1, ELF1, ELF3, ELF4, ELK3, ELL2, ELL3, ELMO1, ELMO2, ELMOD1, ELMOD2, ELMOD3, ELN-AS1,
ELOA-AS1, ELOB, ELOF1, ELOVL4, ELOVL5, ELP1, ELP2, ELP3, ELP4, ELP6, EMB, EMC1, EMC1-AS1, EMC10, EMC3, EMC4, EMC6, EMC7, EMD, EME1, EMILIN2, EML1, EML2, EML3, EML5,
EML6, EMP1, EMP3, EMSY, EMSY-DT, EN2, EN2-DT, ENAH, ENC1, ENDOG, ENDOV, ENKD1, ENKUR, ENO1, ENO1-AS1, ENO4, ENOX1, ENOX2, ENPP2, ENSA, ENSG00000064489, ENSG00000103832, ENSG00000105793, ENSG00000111780, ENSG00000115239,
ENSG00000120709, ENSG00000124224, ENSG00000130703, ENSG00000133961, ENSG00000137843, ENSG00000139323, ENSG00000140650, ENSG00000141979, ENSG00000144455, ENSG00000144785, ENSG00000145075, ENSG00000145979, ENSG00000148362, ENSG00000149557, ENSG00000151327, ENSG00000151611, ENSG00000152926, ENSG00000158169, ENSG00000158747, ENSG00000159216, ENSG00000159239, ENSG00000163156, ENSG00000166272, ENSG00000167807, ENSG00000168852,
ENSG00000169093, ENSG00000171570, ENSG00000174840, ENSG00000175170, ENSG00000176700, ENSG00000176912, ENSG00000177337, ENSG00000177738, ENSG00000178882, ENSG00000180071, ENSG00000180385, ENSG00000181222, ENSG00000183514, ENSG00000184012, ENSG00000184220, ENSG00000184414, ENSG00000185168, ENSG00000186184, ENSG00000186301, ENSG00000186369, ENSG00000186854, ENSG00000188002, ENSG00000188185, ENSG00000188223, ENSG00000188280,
ENSG00000188459, ENSG00000196096, ENSG00000196605, ENSG00000196741, ENSG00000196826, ENSG00000196951, ENSG00000197099, ENSG00000197912, ENSG00000197943, ENSG00000200084, ENSG00000200895, ENSG00000202360, ENSG00000203441, ENSG00000203546, ENSG00000203761, ENSG00000203804, ENSG00000204060, ENSG00000204860, ENSG00000205464, ENSG00000205622, ENSG00000205794, ENSG00000205971, ENSG00000206120, ENSG00000206145, ENSG00000206417,
ENSG00000206828, ENSG00000212127, ENSG00000212978, ENSG00000213160, ENSG00000213204, ENSG00000213297, ENSG00000213650, ENSG00000213904, ENSG00000213999, ENSG00000214347, ENSG00000214439, ENSG00000214646, ENSG00000214826, ENSG00000214900, ENSG00000215067, ENSG00000215154, ENSG00000215296, ENSG00000215440, ENSG00000215447, ENSG00000215478, ENSG00000215483, ENSG00000215838, ENSG00000216775, ENSG00000217801, ENSG00000218018,
ENSG00000218996, ENSG00000219532, ENSG00000219993, ENSG00000223473, ENSG00000223546, ENSG00000223559, ENSG00000223635, ENSG00000223679, ENSG00000223725, ENSG00000223797, ENSG00000223813, ENSG00000223884, ENSG00000224027, ENSG00000224032, ENSG00000224043, ENSG00000224157, ENSG00000224219, ENSG00000224273, ENSG00000224311, ENSG00000224441, ENSG00000224616, ENSG00000224647, ENSG00000224758, ENSG00000224786, ENSG00000224808,
ENSG00000224886, ENSG00000224988, ENSG00000225216, ENSG00000225670, ENSG00000225727, ENSG00000225745, ENSG00000225898, ENSG00000225969, ENSG00000225971, ENSG00000226005, ENSG00000226314, ENSG00000226356, ENSG00000226419, ENSG00000226435, ENSG00000226644, ENSG00000226659, ENSG00000226853, ENSG00000226864, ENSG00000226912, ENSG00000226944, ENSG00000227028, ENSG00000227036, ENSG00000227110, ENSG00000227203, ENSG00000227486,
ENSG00000227492, ENSG00000227537, ENSG00000227540, ENSG00000227543, ENSG00000227589, ENSG00000227671, ENSG00000227702, ENSG00000227775, ENSG00000227854, ENSG00000227910, ENSG00000227959, ENSG00000228015, ENSG00000228036, ENSG00000228201, ENSG00000228236, ENSG00000228242, ENSG00000228265, ENSG00000228274, ENSG00000228293, ENSG00000228327, ENSG00000228340, ENSG00000228350, ENSG00000228372, ENSG00000228393, ENSG00000228437,
ENSG00000228512, ENSG00000228616, ENSG00000228624, ENSG00000228737, ENSG00000228750, ENSG00000228782, ENSG00000228791, ENSG00000228801, ENSG00000228804, ENSG00000228903, ENSG00000228917, ENSG00000229015, ENSG00000229190, ENSG00000229207, ENSG00000229345, ENSG00000229358, ENSG00000229539, ENSG00000229582, ENSG00000229609, ENSG00000229715, ENSG00000229766, ENSG00000229862, ENSG00000229989, ENSG00000230091, ENSG00000230185,
ENSG00000230373, ENSG00000230530, ENSG00000230658, ENSG00000230914, ENSG00000230955, ENSG00000230992, ENSG00000231031, ENSG00000231154, ENSG00000231188, ENSG00000231210, ENSG00000231243, ENSG00000231294, ENSG00000231304, ENSG00000231417, ENSG00000231454, ENSG00000231471, ENSG00000231529, ENSG00000231770, ENSG00000231856, ENSG00000231881, ENSG00000232098, ENSG00000232104, ENSG00000232185, ENSG00000232480, ENSG00000232739,
ENSG00000232756, ENSG00000232874, ENSG00000232983, ENSG00000233008, ENSG00000233063, ENSG00000233170, ENSG00000233190, ENSG00000233396, ENSG00000233483, ENSG00000233730, ENSG00000233836, ENSG00000233937, ENSG00000234062, ENSG00000234177, ENSG00000234206, ENSG00000234261, ENSG00000234279, ENSG00000234350, ENSG00000234393, ENSG00000234494, ENSG00000234521, ENSG00000234548, ENSG00000234678, ENSG00000234690, ENSG00000234721,
ENSG00000234967, ENSG00000235072, ENSG00000235084, ENSG00000235189, ENSG00000235214, ENSG00000235347, ENSG00000235354, ENSG00000235410, ENSG00000235497, ENSG00000235790, ENSG00000235901, ENSG00000235910, ENSG00000235911, ENSG00000236021, ENSG00000236200, ENSG00000236216, ENSG00000236269, ENSG00000236514, ENSG00000236677, ENSG00000236712, ENSG00000236848, ENSG00000236869, ENSG00000237021, ENSG00000237027, ENSG00000237054,
ENSG00000237090, ENSG00000237092, ENSG00000237279, ENSG00000237301, ENSG00000237419, ENSG00000237426, ENSG00000237436, ENSG00000237453, ENSG00000237854, ENSG00000237864, ENSG00000237945, ENSG00000237970, ENSG00000238018, ENSG00000238022, ENSG00000238045, ENSG00000238094, ENSG00000238166, ENSG00000239500, ENSG00000239523, ENSG00000239899, ENSG00000240050, ENSG00000240291, ENSG00000240790, ENSG00000241134, ENSG00000241539,
ENSG00000242073, ENSG00000242162, ENSG00000242759, ENSG00000242770, ENSG00000242791, ENSG00000242797, ENSG00000242970, ENSG00000243007, ENSG00000243024, ENSG00000243280, ENSG00000243583, ENSG00000243802, ENSG00000243828, ENSG00000244167, ENSG00000244265, ENSG00000244573, ENSG00000244879, ENSG00000245059, ENSG00000245156, ENSG00000245281, ENSG00000245322, ENSG00000245694, ENSG00000245904, ENSG00000245910, ENSG00000245958,
ENSG00000246250, ENSG00000246263, ENSG00000246323, ENSG00000246560, ENSG00000246898, ENSG00000246982, ENSG00000247199, ENSG00000247324, ENSG00000248101, ENSG00000248121, ENSG00000248161, ENSG00000248184, ENSG00000248334, ENSG00000248347, ENSG00000248637, ENSG00000248668, ENSG00000248708, ENSG00000248909, ENSG00000248925, ENSG00000248993, ENSG00000249085, ENSG00000249240, ENSG00000249319, ENSG00000249494, ENSG00000249572,
ENSG00000249773, ENSG00000249786, ENSG00000249849, ENSG00000249898, ENSG00000250025, ENSG00000250222, ENSG00000250243, ENSG00000250264, ENSG00000250299, ENSG00000250522, ENSG00000250600, ENSG00000250629, ENSG00000250910, ENSG00000250938, ENSG00000251003, ENSG00000251209, ENSG00000251298, ENSG00000251301, ENSG00000251322, ENSG00000251508, ENSG00000251537, ENSG00000251569, ENSG00000252211, ENSG00000253266, ENSG00000253320,
ENSG00000253330, ENSG00000253379, ENSG00000253390, ENSG00000253567, ENSG00000253695, ENSG00000253702, ENSG00000253711, ENSG00000253817, ENSG00000253819, ENSG00000253832, ENSG00000253917, ENSG00000254027, ENSG00000254286, ENSG00000254427, ENSG00000254455, ENSG00000254483, ENSG00000254635, ENSG00000254670, ENSG00000254860, ENSG00000254906, ENSG00000254929, ENSG00000255073, ENSG00000255104, ENSG00000255121, ENSG00000255145,
ENSG00000255198, ENSG00000255226, ENSG00000255234, ENSG00000255236, ENSG00000255254, ENSG00000255257, ENSG00000255292, ENSG00000255339, ENSG00000255422, ENSG00000255439, ENSG00000255507, ENSG00000255508, ENSG00000255513, ENSG00000255663, ENSG00000255672, ENSG00000255704, ENSG00000255921, ENSG00000255966, ENSG00000255992, ENSG00000256028, ENSG00000256035, ENSG00000256077, ENSG00000256206, ENSG00000256377, ENSG00000256407,
ENSG00000256500, ENSG00000256552, ENSG00000256643, ENSG00000256725, ENSG00000256861, ENSG00000256943, ENSG00000256950, ENSG00000256982, ENSG00000257052, ENSG00000257060, ENSG00000257135, ENSG00000257155, ENSG00000257221, ENSG00000257303, ENSG00000257355, ENSG00000257379, ENSG00000257489, ENSG00000257512, ENSG00000257763, ENSG00000257777, ENSG00000257800, ENSG00000257839, ENSG00000257906, ENSG00000257921, ENSG00000257935,
ENSG00000258017, ENSG00000258033, ENSG00000258051, ENSG00000258101, ENSG00000258311, ENSG00000258325, ENSG00000258380, ENSG00000258404, ENSG00000258457, ENSG00000258465, ENSG00000258529, ENSG00000258539, ENSG00000258653, ENSG00000258655, ENSG00000258666, ENSG00000258677, ENSG00000258691, ENSG00000258752, ENSG00000258790, ENSG00000258813, ENSG00000258959, ENSG00000258963, ENSG00000258968, ENSG00000259023, ENSG00000259053,
ENSG00000259059, ENSG00000259132, ENSG00000259164, ENSG00000259180, ENSG00000259235, ENSG00000259280, ENSG00000259333, ENSG00000259349, ENSG00000259404, ENSG00000259467, ENSG00000259498, ENSG00000259522, ENSG00000259529, ENSG00000259533, ENSG00000259570, ENSG00000259581, ENSG00000259595, ENSG00000259609, ENSG00000259641, ENSG00000259685, ENSG00000259687, ENSG00000259786, ENSG00000259826, ENSG00000259827, ENSG00000259843,
ENSG00000259867, ENSG00000259899, ENSG00000259943, ENSG00000260007, ENSG00000260018, ENSG00000260101, ENSG00000260113, ENSG00000260156, ENSG00000260170, ENSG00000260233, ENSG00000260281, ENSG00000260285, ENSG00000260302, ENSG00000260404, ENSG00000260430, ENSG00000260450, ENSG00000260455, ENSG00000260469, ENSG00000260475, ENSG00000260493, ENSG00000260519, ENSG00000260526, ENSG00000260537, ENSG00000260669, ENSG00000260729,
ENSG00000260735, ENSG00000260774, ENSG00000260776, ENSG00000260778, ENSG00000260806, ENSG00000260882, ENSG00000260887, ENSG00000260899, ENSG00000260924, ENSG00000260927, ENSG00000260992, ENSG00000261002, ENSG00000261067, ENSG00000261071, ENSG00000261080, ENSG00000261147, ENSG00000261242, ENSG00000261303, ENSG00000261313, ENSG00000261420, ENSG00000261423, ENSG00000261485, ENSG00000261487, ENSG00000261553, ENSG00000261575,
ENSG00000261595, ENSG00000261717, ENSG00000261725, ENSG00000261884, ENSG00000262099, ENSG00000262302, ENSG00000262481, ENSG00000262583, ENSG00000262587, ENSG00000262703, ENSG00000262728, ENSG00000262879, ENSG00000262880, ENSG00000263020, ENSG00000263300, ENSG00000263307, ENSG00000263312, ENSG00000263453, ENSG00000263809, ENSG00000263884, ENSG00000264070, ENSG00000264458, ENSG00000264772, ENSG00000264914, ENSG00000264920,
ENSG00000265257, ENSG00000265342, ENSG00000266013, ENSG00000266050, ENSG00000266202, ENSG00000266312, ENSG00000266501, ENSG00000266575, ENSG00000266718, ENSG00000266824, ENSG00000266844, ENSG00000266904, ENSG00000266969, ENSG00000267002, ENSG00000267059, ENSG00000267120, ENSG00000267150, ENSG00000267179, ENSG00000267268, ENSG00000267280, ENSG00000267282, ENSG00000267314, ENSG00000267319, ENSG00000267334, ENSG00000267340,
ENSG00000267385, ENSG00000267408, ENSG00000267416, ENSG00000267477, ENSG00000267533, ENSG00000267552, ENSG00000267581, ENSG00000267594, ENSG00000267699, ENSG00000267737, ENSG00000267740, ENSG00000267751, ENSG00000267858, ENSG00000267881, ENSG00000268163, ENSG00000268173, ENSG00000268222, ENSG00000268230, ENSG00000268266, ENSG00000268279, ENSG00000268643, ENSG00000268744, ENSG00000268750, ENSG00000268790, ENSG00000268858,
ENSG00000268869, ENSG00000268870, ENSG00000268889, ENSG00000269038, ENSG00000269139, ENSG00000269145, ENSG00000269321, ENSG00000269473, ENSG00000269514, ENSG00000269516, ENSG00000269646, ENSG00000269755, ENSG00000269761, ENSG00000269921, ENSG00000269968, ENSG00000270024, ENSG00000270136, ENSG00000270149, ENSG00000270249, ENSG00000270344, ENSG00000270673, ENSG00000270870, ENSG00000270876, ENSG00000270977, ENSG00000270982,
ENSG00000271002, ENSG00000271220, ENSG00000271275, ENSG00000271343, ENSG00000271361, ENSG00000271423, ENSG00000271538, ENSG00000271784, ENSG00000271810, ENSG00000271849, ENSG00000271853, ENSG00000271938, ENSG00000271991, ENSG00000272086, ENSG00000272104, ENSG00000272146, ENSG00000272162, ENSG00000272192, ENSG00000272205, ENSG00000272250, ENSG00000272277, ENSG00000272381, ENSG00000272384, ENSG00000272523, ENSG00000272556,
ENSG00000272617, ENSG00000272645, ENSG00000272662, ENSG00000272663, ENSG00000272677, ENSG00000272679, ENSG00000272693, ENSG00000272694, ENSG00000272734, ENSG00000272741, ENSG00000272752, ENSG00000272772, ENSG00000272822, ENSG00000272869, ENSG00000272888, ENSG00000272896, ENSG00000272921, ENSG00000272931, ENSG00000272980, ENSG00000272994, ENSG00000273004, ENSG00000273015, ENSG00000273025, ENSG00000273167, ENSG00000273179,
ENSG00000273184, ENSG00000273217, ENSG00000273269, ENSG00000273297, ENSG00000273299, ENSG00000273340, ENSG00000273345, ENSG00000273432, ENSG00000273485, ENSG00000273654, ENSG00000273961, ENSG00000274259, ENSG00000274430, ENSG00000274562, ENSG00000274605, ENSG00000274732, ENSG00000274760, ENSG00000274874, ENSG00000275198, ENSG00000275294, ENSG00000275312, ENSG00000275386, ENSG00000275645, ENSG00000275674, ENSG00000275981,
ENSG00000276302, ENSG00000276496, ENSG00000276784, ENSG00000276805, ENSG00000277072, ENSG00000277108, ENSG00000277269, ENSG00000277511, ENSG00000277602, ENSG00000277830, ENSG00000278013, ENSG00000278050, ENSG00000278077, ENSG00000278144, ENSG00000278334, ENSG00000278404, ENSG00000278572, ENSG00000278797, ENSG00000278819, ENSG00000278918, ENSG00000278952, ENSG00000278986, ENSG00000279015, ENSG00000279029, ENSG00000279048,
ENSG00000279073, ENSG00000279086, ENSG00000279114, ENSG00000279135, ENSG00000279140, ENSG00000279152, ENSG00000279181, ENSG00000279193, ENSG00000279212, ENSG00000279230, ENSG00000279257, ENSG00000279259, ENSG00000279363, ENSG00000279407, ENSG00000279430, ENSG00000279491, ENSG00000279584, ENSG00000279602, ENSG00000279691, ENSG00000279742, ENSG00000279758, ENSG00000279781, ENSG00000279821, ENSG00000279840, ENSG00000279859,
ENSG00000279865, ENSG00000279879, ENSG00000279901, ENSG00000279988, ENSG00000280046, ENSG00000280073, ENSG00000280132, ENSG00000280161, ENSG00000280186, ENSG00000280187, ENSG00000280217, ENSG00000280221, ENSG00000280265, ENSG00000280277, ENSG00000280310, ENSG00000280331, ENSG00000280340, ENSG00000280347, ENSG00000280367, ENSG00000280416, ENSG00000280440, ENSG00000280530, ENSG00000280571, ENSG00000280607, ENSG00000280649,
ENSG00000280671, ENSG00000280893, ENSG00000280987, ENSG00000281010, ENSG00000281311, ENSG00000281348, ENSG00000281501, ENSG00000281571, ENSG00000281741, ENSG00000282278, ENSG00000282682, ENSG00000282836, ENSG00000282840, ENSG00000282975, ENSG00000282996, ENSG00000283000, ENSG00000283156, ENSG00000283189, ENSG00000283251, ENSG00000283263, ENSG00000283310, ENSG00000283355, ENSG00000283366, ENSG00000283445, ENSG00000283549,
ENSG00000283563, ENSG00000283580, ENSG00000283679, ENTPD1-AS1, ENTPD3-AS1, ENTPD4, ENTPD5, ENTPD6, ENTPD7, ENTPD8, ENTR1, ENY2, EOLA1, EOLA1-DT, EOLA2, EOLA2-DT, EP300, EP400, EP400P1, EPAS1, EPB41, EPB41L1, EPB41L2, EPB41L4A, EPB41L4B,
EPB42, EPC1, EPC1-AS1, EPCAM, EPCIP, EPCIP-AS1, EPDR1, EPG5, EPHA4, EPHB1, EPHB2, EPHB4, EPHX2, EPM2A, EPM2A-DT, EPM2AIP1, EPN1, EPS15, EPS15-AS1, EPS15L1, EPS8, EPS8L1, EPS8L3, ERAL1, ERAP1,
ERAP2, ERAS, ERBB2, ERBB3, ERBB4, ERC1, ERCC1, ERCC2, ERCC4, ERCC5, ERCC6, ERCC6L, ERCC6L2, ERCC6L2-AS1, ERCC8, EREG, ERF, ERG28, ERGIC1, ERGIC2, ERGIC3, ERH, ERI1, ERI2, ERICH1,
ERICH6, ERICH6-AS1, ERICH6B, ERLEC1, ERLIN1, ERLN, ERMARD, ERN2, ERO1B, ERP29, ERV3-1, ERVK3-1, ESCO1, ESCO2, ESD, ESF1, ESR2, ESRP1, ESRP2, ESRRA, ESS2, ESYT1, ETFA, ETFB, ETFBKMT,
ETFRF1, ETNK2, ETS2, ETV1, ETV4, ETV5, ETV6, EVA1C, EVI5, EVI5L, EVL, EWSAT1, EWSR1, EXD1, EXO1, EXOC1, EXOC4, EXOC6B, EXOC7, EXOC8, EXOG, EXOSC1, EXOSC10, EXOSC2, EXOSC3,
EXOSC4, EXOSC5, EXOSC8, EXOSC9, EXPH5, EXTL2, EYA3, EZH1, EZR, F11R, F8, FAABTP, FAAP20, FAAP24, FABP3, FADD, FADS2, FADS3, FAF1, FAF2, FAHD2A, FAIM, FAM107A, FAM107B, FAM110A,
FAM110C, FAM111B, FAM114A2, FAM117A, FAM117B, FAM120AOS, FAM120B, FAM133B, FAM135A, FAM135B, FAM13A, FAM149B1, FAM151B, FAM151B-DT, FAM161A, FAM167A, FAM168A, FAM168B, FAM174A, FAM174A-DT, FAM181A, FAM181A-AS1, FAM185A, FAM187A, FAM199X,
FAM204A, FAM20B, FAM216A, FAM219A, FAM219B, FAM220A, FAM221B, FAM222A, FAM222A-AS1, FAM222B, FAM227A, FAM227B, FAM229B, FAM230H, FAM234A, FAM234B, FAM237A, FAM24B, FAM32A, FAM3A, FAM43A, FAM47A, FAM47E, FAM47E-STBD1, FAM53B,
FAM66C, FAM76A, FAM76B, FAM81A, FAM81B, FAM86B1, FAM86B3P, FAM86C1P, FAM86C2P, FAM86DP, FAM86EP, FAM86FP, FAM86GP, FAM86HP, FAM86JP, FAM86KP, FAM8A1, FAM91A1, FAN1, FANCB, FANCD2, FANCD2OS, FANCG, FANCI, FANCM,
FANK1, FARP2, FARS2, FARSA, FASN, FASTK, FASTKD2, FASTKD3, FASTKD5, FAU, FAUP4, FBF1, FBH1, FBLIM1, FBRS, FBXL12, FBXL13, FBXL14, FBXL15, FBXL17, FBXL18, FBXL19, FBXL19-AS1, FBXL2, FBXL5,
FBXO15, FBXO16, FBXO22, FBXO24, FBXO28, FBXO30, FBXO31, FBXO33, FBXO34, FBXO34-AS1, FBXO36, FBXO38, FBXO46, FBXO5, FBXO7, FBXO8, FBXO9, FBXW11, FBXW2, FBXW7, FBXW9, FCF1, FCHO1, FCMR, FCN2,
FDFT1, FDX2, FDXACB1, FDXR, FEM1A, FEM1B, FEN1, FER, FER1L5, FERMT1, FEV, FFAR4, FGD4, FGD6, FGF1, FGF12-AS2, FGF13, FGF14, FGF14-AS2, FGF14-IT1, FGF9, FGFR1OP2, FGFR2, FGFR4, FGGY,
FGR, FH, FHAD1, FHIP1A, FHIP1A-DT, FHIP1B, FHIT, FHL1, FHL1P1, FIBP, FICD, FIG4, FIGNL2-DT, FILIP1L, FIP1L1, FIS1, FITM2, FIZ1, FKBP11, FKBP14, FKBP2, FKBP3, FKBP5, FKBP7, FKBP8,
FKBPL, FKRP, FKTN, FKTN-AS1, FLACC1, FLAD1, FLJ30679, FLJ33534, FLNC-AS1, FLVCR1, FLVCR1-DT, FLVCR2, FLYWCH1, FLYWCH2, FMN1, FMNL1-AS1, FN1, FNDC11, FNDC3A, FNDC3B, FNDC7, FNDC9, FNIP1, FNIP2, FNTA,
FO704657.1, FOCAD, FOS, FOSB, FOXA2, FOXA3, FOXD1, FOXJ1, FOXK2, FOXN2, FOXN3, FOXO4, FOXP4, FOXQ1, FOXRED1, FOXRED2, FPGS, FPGT, FPGT-TNNI3K, FRA10AC1, FRAT1, FRG1, FRG1-DT, FRG1HP, FRMD3-AS1,
FRMD5, FRMD6, FRMD8, FRS2, FRYL, FSAF1, FSD1L, FSIP1, FSTL4, FTH1, FTL, FTO, FUBP1, FUNDC1, FUS, FUT2, FUT4, FUT8, FUZ, FXR1, FXYD3, FXYD5, FXYD6-AS1, FYN, FYRD1,
FZD1, FZD9, FZR1, G2E3, G3BP1, G6PD, GABARAP, GABARAPL2, GABPA, GABPB1, GABPB2, GABRB3, GABRG1, GAD1, GADD45B, GADD45GIP1, GALC, GALE, GALK2, GALM, GALNS, GALNT10, GALNT11, GALNT16, GALNT18,
GALNT2, GALNT3, GALNT4, GALNT7, GALNT8, GALNT9, GALT, GANAB, GAPDH, GAPVD1, GAR1, GAR1-DT, GAREM1, GARIN5A, GARIN5B, GARNL3, GARRE1, GART, GAS2, GAS2L3, GAS5, GAS7, GATA1, GATAD1, GATAD2A,
GATC, GATM, GBA1, GBA1LP, GBA2, GBE1, GBF1, GCA, GCC1, GCC2, GCDH, GCFC2, GCHFR, GCK, GCLC, GCLM, GCNT2P1, GCNT3, GCSH, GCSIR, GDAP1, GDAP2, GDE1, GDF11, GDF15,
GDF5, GDF9, GDI1, GDPD1, GDPGP1, GEMIN2, GEMIN4, GEMIN5, GEMIN6, GEMIN8, GEN1, GET1, GET3, GFER, GFI1B, GFM1, GFM2, GFOD2, GFPT1, GFPT2, GGA1, GGA3, GGCT, GGCX, GGH,
GGPS1, GHDC, GHET1, GHRL, GID4, GIGYF2, GIHCG, GINS1, GINS3, GINS4, GIPC2, GIT1, GJB3, GK, GLA, GLB1, GLB1L, GLCCI1, GLCE, GLE1, GLMN, GLMP, GLO1, GLRX, GLRX3,
GLRX5, GLS, GLS2, GLT8D1, GLUD1, GLUD1P2, GLUD1P3, GLUL, GLYCTK, GLYR1, GMNN, GMPPA, GMPPB, GMPR2, GNA12, GNA15-DT, GNAI2, GNAI3, GNAS, GNAZ, GNB1L, GNB2, GNB4, GNG12, GNG2,
GNG5, GNL1, GNL2, GNL3L, GNPDA2, GNPTAB, GNRHR2, GNS, GOLGA2, GOLGA4, GOLGA6L2, GOLGA6L9, GOLGA7, GOLGA8H, GOLGB1, GOLM2, GOLPH3, GOLPH3L, GOLT1B, GON4L, GON7, GOPC, GORAB-AS1, GORASP1, GOSR1,
GOT1, GOT1-DT, GOT1L1, GPA33, GPALPP1, GPANK1, GPAT3, GPATCH11, GPATCH2, GPATCH2L, GPATCH3, GPATCH4, GPBP1L1, GPC1, GPC1-AS1, GPC2, GPHN, GPHRA, GPKOW, GPM6A-AS1, GPM6B, GPN1, GPN2, GPN3, GPR107,
GPR135, GPR137, GPR137C, GPR155, GPR17, GPR173, GPR180, GPR19, GPR199P, GPR63, GPRASP3, GPRC5A, GPRC5C, GPRC5D-AS1, GPS2, GPSM1, GPSM2, GPSM3, GPT2, GPX1, GPX4, GRAMD2A, GRAMD4, GRB10, GRB2,
GRB7, GRHL1, GRHL2, GRHL2-DT, GRIK5, GRIN1, GRIN3B, GRINA, GRIPAP1, GRK4, GRK6, GRM1, GRM3, GRN, GRPEL2, GRWD1, GSDMC, GSDMD, GSE1, GSK3A, GSN, GSPT1, GSR, GSTA3, GSTA4,
GSTCD, GSTK1, GSTO2, GSTZ1, GTF2A1-AS1, GTF2A2, GTF2B, GTF2E2, GTF2F1, GTF2F2, GTF2H1, GTF2H2C, GTF2H3, GTF2I, GTF2IP12, GTF2IRD1P1, GTF3A, GTF3C1, GTF3C2-AS2, GTF3C3, GTF3C4, GTF3C5, GTPBP1, GTPBP3, GTPBP4,
GTPBP6, GTSE1, GTSE1-DT, GTSF1, GUCD1, GUF1, GUK1, GULP1, GUSB, GUSBP1, GUSBP11, GUSBP5, GVQW3, GYS1, H1-3, H2AC12, H2AC25, H2AC6, H2AJ, H2AL3, H2AZ1, H2AZ2, H2AZ2-DT, H2BC12, H2BC17,
H2BC18, H2BC26, H2BC5, H3-3B, H3C11, H3P46, H4C8, H6PD, HABP2, HACD2, HACD3, HACL1, HADH, HADHA, HADHB, HAGH, HAGHL, HAND1, HAPLN4, HAPSTR1, HARBI1, HARS1, HARS2, HASPIN, HAT1,
HAUS2, HAUS4, HAUS5, HAUS5-DT, HAUS6, HAUS8, HBS1L, HCCS, HCCS-DT, HCFC1, HCFC1R1, HCG18, HCG25, HCG9, HCP5, HDAC10, HDAC2, HDAC4, HDAC4-AS1, HDAC5, HDAC6, HDAC7, HDGF, HDGFL2, HDHD2,
HDHD5, HDHD5-AS1, HDIP1, HDLBP, HEATR1, HEATR3, HEATR4, HEATR5B, HEATR6, HEBP1, HECTD1, HECTD3, HECTD4, HECW1-IT1, HEG1, HELB, HELQ, HEMGN, HEMK1, HEMK2, HEPHL1, HERC1, HERC2, HERC3, HERC4,
HERPUD1, HERPUD2, HEXA, HEXA-AS1, HEXIM1, HEY1, HGH1, HGS, HIBADH, HIBCH, HIC1, HID1, HIF1AN, HIF3A, HIGD1A, HIGD2B, HIKESHI, HILPDA, HILPDA-AS1, HINFP, HINT1, HINT3, HIPK1, HIPK1-AS1, HIPK3,
HIRA, HIRIP3, HIST1H3B, HIST1H3C, HIST2H2AA3, HIVEP1, HK1, HLA-A, HLA-DMA, HLA-E, HLA-F, HLA-F-AS1, HLCS, HM13, HMBOX1, HMBS, HMCES, HMG20A, HMG20B, HMGA2, HMGB1, HMGB2, HMGB3P22, HMGB3P29, HMGCR,
HMGCS1, HMGN1, HMGN2, HMGN4, HMGXB3, HMMR, HMOX2, HNF1A-AS1, HNF4A, HNRNPA0, HNRNPA1, HNRNPA2B1, HNRNPAB, HNRNPC, HNRNPD, HNRNPF, HNRNPH1, HNRNPH2, HNRNPH3, HNRNPK, HNRNPL, HNRNPLL, HNRNPR, HNRNPU, HNRNPUL1,
HNRNPUL2, HNRNPUL2-BSCL2, HOATZ, HOMER1, HOMER2, HOOK1, HOOK2, HOXA10, HOXA11, HOXA11-AS, HOXA6, HOXA9, HOXB-AS3, HOXB3, HOXC13, HOXC5, HOXD3, HP1BP3, HPCAL1, HPCAL4, HPDL, HPF1, HPS1, HPS3, HPS5,
HPS6, HRAS, HRK, HROB, HS1BP3, HS2ST1, HS3ST3A1, HS3ST3B1, HSBP1, HSCB, HSD11B1L, HSD17B10, HSD17B11, HSD17B12, HSD17B4, HSD17B6, HSDL1, HSDL2, HSF1, HSF2, HSF4, HSP90AA1, HSP90AB1, HSP90B1, HSPA12A,
HSPA13, HSPA14, HSPA1A, HSPA1B, HSPA1L, HSPA2, HSPA2-AS1, HSPA4, HSPA4L, HSPA5, HSPA5-DT, HSPA8, HSPA9, HSPB6, HSPB7, HSPBAP1, HSPBP1, HSPH1, HTATSF1, HTD2, HTR4, HTRA2, HUWE1, HYAL3, HYCC1,
HYCC2, HYDIN, HYKK, HYLS1, HYOU1, HYPK, IARS1, IBA57, IBA57-DT, IBTK, ICA1L, ICAM1, ICAM3, ICE2, ICMT, ICMT-DT, ID1, ID2, ID2-AS1, ID3, IDE, IDH1, IDH1-AS1, IDH2, IDH3A,
IDH3B, IDH3G, IDI1, IDS, IER3, IER5, IER5L, IFI27L1, IFI27L2, IFI30, IFIH1, IFIT1, IFNAR1, IFNGR1, IFRD1, IFRD2, IFT122, IFT140, IFT172, IFT20, IFT22, IFT27, IFT38, IFT43, IFT46,
IFT52, IFT54, IFT56, IFT57, IFT70B, IFT74, IFT74-AS1, IFT80, IFT81, IFT88, IFTAP, IGF1R, IGF2BP3, IGF2R, IGFBP1, IGFL2-AS1, IGFLR1, IGHMBP2, IGKV6D-41, IGSF11, IGSF23, IGSF9, IK, IKBKB, IKBKB-DT,
IKBKG, IKZF4, IKZF5, IL10RA, IL11RA, IL13RA2, IL17RA, IL17RD, IL18, IL20RA, IL33, IL4R, IL5, IL5RA, IL6R, IL6ST, ILF2, ILF3, ILF3-DT, ILKAP, ILRUN, IMMP1L, IMMT, IMP4, IMPA1
